Organism: Mus musculus
Source: miEAA, GO Annotations indirect mature

microRNAs (9):
- mmu-miR-466m-3p
- mmu-miR-466i-3p
- mmu-miR-1960
- mmu-miR-329-3p
- mmu-miR-17-5p
- mmu-miR-128-3p
- mmu-miR-466f-3p
- mmu-miR-362-3p
- mmu-miR-466o-3p

microRNA set: negative regulation of ATF6-mediated unfolded protein response (GO:1903892)
